microRNA set: mir-490
Organism: Sus scrofa
Source: miEAA, miRBase Family precursor

microRNAs (2):
ssc-mir-490-1, ssc-mir-490-2
